Methylobacterium sp. 4-46: curated Gene Ontology annotations
Source: UniProt-GOA
Evidence codes: EXP inferred from experiment

cyanuric acid amidohydrolase activity (molecular function, GO:0018753)
- M446_3816 (Cyanuric acid amidohydrolase): enables, EXP PMID:22730121
